negative regulation of G1/S transition of mitotic cell cycle (GO:2000134)
Drosophila melanogaster, FlyEnrichr library GO Biological Process 2018

Set type: genes annotated to a Gene Ontology biological process

Genes (12):
B52, brm, CycG, dap, E2f2, Egfr, Mad, mor, Rbf, Rbf2, smo, Sos
